Myeloid-derived suppressor cell, Skin, Squamous Cell Carcinoma
Homo sapiens, CellMarker 2.0

Papers: Multimodal Analysis of Composition and Spatial Architecture in Human Squamous Cell Carcinoma. Cell 2020 (PMID 32579974)
Tissue: Skin
Condition: Squamous Cell Carcinoma

Marker genes (3):
- S100A8 (S100 calcium binding protein A8): experiment (PMID 32579974)
- S100A9 (S100 calcium binding protein A9): experiment (PMID 32579974)
- TREM1 (triggering receptor expressed on myeloid cells 1): experiment (PMID 32579974)
